Organism: Sus scrofa
Source: Gene Ontology annotations
Aspect: biological process
Evidence codes: IBA biological aspect of ancestor; IEA electronic annotation

Genes annotated directly (2):
- CARS2: involved in, IEA
- CARS1: involved in, IEA; IBA

GO term: cysteinyl-tRNA aminoacylation
The process of coupling L-cysteine to cysteinyl-tRNA, catalyzed by cysteinyl-tRNA synthetase. A cysteinyl-tRNA synthetase is a class-I synthetase. The activated amino acid is transferred to the 2'-OH group of a cysteine-accepting tRNA. The 2'-O-aminoacyl-tRNA will ultimately migrate to the 3' position via transesterification.
Identifier: GO:0006423
Parent terms: is a tRNA aminoacylation for protein translation
